PMC4394589 F6
Homo sapiens, Enrichr library PFOCR Pathways 2023

Study: PMC4394589
Set type: genes read from a pathway figure of a published paper
Resource: https://pfocr.wikipathways.org/

Genes (21):
TLR3, TRAF3, IL16, IL33, IRAK4, TBK1, CD14, IRF3, TLR6, TIRAP, SOCS3, CYLD, MYD88, TRAF6, TLR2, TOLLIP, TLR9, IL1A, IRAK1, TLR1, TLR4
